# PMC5442765-SCT3-6-0748-s002.xlsm-Up In P L-Unnamed 7

Organism: Homo sapiens
Source: Enrichr library Rummagene signatures
Set type: gene sets mined from supplementary tables of open-access papers
Resource: https://rummagene.com/

Labelled up (278):
ABCB11, ACOT4, ADAM19, ADAM8, ADCY1, ADGRV1, ADRA2C, ADRB1, AIFM2, AMN1, ANO1, ANXA10, ANXA3, ARFGEF3, ARHGAP20, ARHGAP42, ARHGEF38, ARL14, ARNT2, ARRDC4, ASB2, ASPHD2, ATP2A3, ATPSCKMT, B3GALT5,
B3GNT7, B4GALNT2, BCAS1, BHLHA15, BIK, BIRC3, BMP3, BMPR1B, BPIFB1, C2CD4A, C2CD4B, C3, CAPN13, CAPN5, CAVIN2, CCBE1, CCDC80, CCL2, CCL20, CCNA1, CCNJL, CCRL2, CEACAM1, CEACAM5, CEACAM6,
CEACAM7, CGNL1, CHAC1, CHAC2, CHN2, CLDN8, COL12A1, COL14A1, CP, CRACD, CRACR2B, CSRNP1, CTXN1, CX3CL1, CXCL1, CXCL2, CXCL3, CXCL5, CXCL6, DACT1, DAGLA, DHRS9, DOCK11, DUSP5, DUSP8,
E2F7, EDARADD, EFNB2, EN2, ERN2, EVX2, EYA4, FAM107B, FAM131B, FAM167A, FAXDC2, FBN2, FBP1, FER1L6, FEZ1, FIBCD1, FILIP1, FLI1, FN1, FNDC11, FOXA2, FOXD1, FRAS1, FUT1, FZD9,
GDA, GDF15, GJB4, GJC1, GLCE, GLRB, GOLT1A, GPR153, GPR160, GPRC5A, GREB1L, GREP1, HAS2, HBEGF, HCLS1, HECW2, HHEX, HLA-DRA, HMGCS2, HOXB9, HOXD8, HSPA13, HUS1B, IFI44L, IGFBP3,
IL12RB2, IL13RA2, IL31RA, IL33R, INA, INHBB, IRAG2, IRF7, ISL1, KIAA0319, KIF1A, KIF21B, KLHDC7B, KRT18, KRT19, KRT80, KRT81, LAMA4, LCA5L, LRAT, LRRC31, LRRC8B, LTF, LURAP1L, MILR1,
MISP, MKX, MMP25, MMP7, MMP9, MUC5AC, NEBL, NGEF, NGF, NID1, NID2, NKX3-1, NLRC4, OLFM4, ONECUT3, OSBP2, OSR1, PARD6A, PDE10A, PDP1, PER2, PIGR, PIP, PLAAT3, PLAC1,
PLEKHA6, PLS1, PODXL, POPDC3, PPP1R15A, PPP1R9A, PRDM1, PRDM16, PRDM8, PREX1, PRKAR2B, PRR15, PRR16, PRSS1, PRSS2, PRSS3, PRSS3P2, PSG1, PSG3, PSG4, PSG6, PSG7, PSG8, PSG9, PTAFR,
PTGES, PTGS2, PTPRH, PXDN, RAB15, RBM24, RESF1, RGS11, RPS6KL1, SACK1A, SCGB3A1, SCUBE2, SDR16C5, SEMA3A, SEMA3D, SEMA3E, SEMA5A, SERPINB2, SHH, SHISA2, SHOC1, SIGIRR, SLAMF9, SLC12A6, SLC34A2,
SLC38A4, SLC44A4, SLC6A11, SLC7A11, SLC9A2, SLCO1B1, SLCO1B3, SLCO1B7, SLIT2, SLITRK6, SMOX, SPDEF, SPNS2, SPRY4, SPSB4, SPTSSB, ST8SIA4, ST8SIA6, STAC, STC1, STC2, SUN3, SYN1, SYNGR3, SYNM,
SYT17, TBX1, TCIM, TEX15, TFF1, TFRC, TGM2, THSD7A, TLCD4, TMC5, TMEM156, TMEM204, TMIE, TNC, TNFAIP6, TNFRSF19, TOX3, TP53INP2, TSPAN15, TXNIP, UNC13D, VEGFA, VNN1, VSIG2, VSTM5,
VTCN1, ZFP42, ZRANB2

Study: PMC5442765
